Organism: Homo sapiens
Source: Harmonizome dataset TargetScan Predicted Nonconserved microRNA Targets
Set type: microRNA
Association: target gene-microRNA associations predicted using nonconserved miRNA seed sequences
Measurement: association by computational motif search

Genes (491):
IMMP2L MED23 AGMAT ZBTB1 OTUD4 NETO1 HDIP1 PATJ ANKRD30B COG6 INO80C LINC02877 MGST1 MVB12B GAREM2 CASP1 ARPC5L ZNF254 CAPNS2 ERCC8 RNF180 BRMS1L RYR3 NAIP ZNF398
UBFD1 HDAC8 OPRK1 FGFBP1 SPOCK2 NVL UBR2 ZMYND12 NCOR1 LY9 TAB2 DEGS1 C1QA KIAA1549L CPED1 IFIT2 SCP2 CLK4 CD48 LIN7C WDR74 HHIPL2 SDAD1 OSGEPL1 ANKRD20A4P
CCDC82 COP1 DUXA GSDME CLRN1 HOXA3 COX11 TFF3 RPA2 SHB LRRC3B SLC25A4 VNN1 TTL PCARE LGI2 ZNF782 SEMA3C BORCS5 VPS33A KCNMB4 PLAA RFESD PDPN AKAP9
BNIP3 UHMK1 KDM1B NEXMIF SLC35A3 SNX12 FRY KIF12 MALL MMS19 ANKRD26 KCNJ11 IL19 TMPO GPX1 HYI CCDC191 DTNBP1 UCKL1 IGSF3 PTHLH SLC66A2 CSTF1 SLC19A3 NUP98
ITPK1 POLR1C FTSJ3 ZNF564 USP37 RAB8A ZNF768 TMEM187 CHD7 ZNF341 HSCB TEDDM1 PDS5B ATG14 CD40 HS6ST3 PRSS45P YLPM1 ZCCHC7 REG4 ADSS2 CTAGE1 VIRMA UNC13C ZNF112
SPDYE3 VGLL2 IRF4 SLC2A4 PNRC2 CFAP77 RAB31 GFM1 AP1S2 MLPH SIMC1 RNF213 TICAM2 BABAM2 TMED7-TICAM2 GSTZ1 ANHX HEY2 BANP TMEM232 AOPEP ESAM GPANK1 ESPNL COPS7B
TFRC SEC61A2 PTAR1 IL1RN CHMP4B SETDB2 B4GALT4 PIKFYVE LRP1B PRR23B VDR ST6GALNAC1 PGGHG TPMT DCAF16 ZNF326 LAPTM5 CYTIP TOP3A CCDC30 ARHGEF10 LILRB3 LILRB2 ARHGAP6 DCUN1D4
OIT3 STEAP4 SCARB1 TRIB1 ICE2 PADI2 SLC25A31 ODC1 GHITM YBEY HADH CHRNA2 CCND3 DRD2 NCKAP5 SLC66A3 RAB6C HOOK1 COX19 IP6K3 CHRAC1 IBA57 SMARCAD1 ATP1A4 QSER1
CYP2B6 LCE1C AEN TLCD4 TNFRSF14 DNAJC30 WASF3 CD59 TTLL1 VCAN MKX RELN SYT15 UBALD2 ZFP36L2 KIF4B TBC1D12 PROP1 PTBP3 VCPIP1 EVI5L INVS PNPLA2 RBM34 ARHGAP17
ARPP21 ST8SIA2 DENR ARB2A CDC7 ST3GAL5 SRD5A1 HS3ST4 RNF2 RANBP9 NEK7 HBG1 CCNG1 ZNF780A SPSB2 PTPRR IMP4 ITGAV METTL16 PPFIA2 DELEC1 KRTAP6-3 METTL13 NCOA4 RBM12
ERCC6L2 SEC31A KAT2B PSD4 SPTLC2 SYT1 PRDM10 FAM174B IMPA2 ZBTB5 JOSD2 POLR3G CDV3 KIF21A TAL1 KIF16B PAIP2B BNIP5 MAP7D3 PLXDC1 STX17 KIFC2 MAP1LC3B CKB DPH3
MBD1 PCMT1 PTPRF DORIP1 CEACAM4 CCDC167 NT5DC1 HMGN4 CLASP2 CLEC2B CEACAM21 RNF145 STK32B PLEKHH2 GFPT1 TMC8 CGA NOC2L MYORG FUNDC1 KIF7 ANKRD13C PHC3 ENDOV IL36RN
GRIN2A GOLGA8A SPDYE6 RIOK2 DNM3 PPARGC1A NUAK2 TRIM68 RTN4RL1 PRKG2 SLC38A1 DTL TP53TG3 ZFP82 ST8SIA1 SETD9 API5 APOBEC4 DFFB SPDYE1 KSR1 KIAA0232 ZNRF2 UTS2B C11orf97
MCC TTC38 TP53TG3B SFTPB PPP1R8 CCL13 NUDT1 BAHCC1 ARF4 PTDSS1 GASK1A D2HGDH PCDH17 LYAR SNRPA1 ZNF417 PDXP XAF1 LTF KLHL25 CNOT6L CLTC TRAF5 KRTAP9-9 PRKAG3
CLHC1 RGS22 ETAA1 SLC6A2 HLA-DOA DPH3P1 CCDC134 STX7 IQCE ZBTB41 NME3 CBFB FOXRED2 TRIM16L ESYT3 ACP3 GLS LRP2 P2RX7 CDK13 SP100 PGGT1B JCAD TRIM62 C5orf15
BIK CELF5 USP48 FGFR2 FGF1 TRIM16 ANKRD28 FCMR VSIG4 NAA30 ALDOB CHST7 CYB561 CALD1 GSG1 DMRT2 PAQR5 NOX4 CYP2C18 RAB21 CSNK1G3 LMO4 MANSC1 ESCO1 MYSM1
FAM120A RPL37 MUM1 NDUFAF5 GALNT17 NEUROD4 PABIR1 AVEN PRKAG2 GSDMA CLTRN USP9X SCOC TBX19 PPP1R1A RNF168 RFFL PDZD7 GTF3C3 ABLIM3 REG1A PPP1R2 SARS1 GALNTL6 BTBD1
MINDY4 LGSN LRRIQ3 ZSCAN31 SLCO1A2 CHST10 RGS11 AP1G1 RNF115 FAM163A ABR PSMD10 RICTOR LCT SERF2 STARD8 GEN1 RCBTB1 C17orf78 GID8 U2SURP PTCD2 SLC30A7 TRDN SYCP2L
SCRT2 SEPTIN6 CEP44 FAM217A HMGXB4 LRRC10 FMO2 UGDH CYLD WNT7A SSTR1 LRGUK SLFN13 CCZ1B SLFN11 EPHX3 ARHGAP36 USP3 MYO19 LRRC8B COX15 CYYR1 DDX6 ZNF561 GYG1
TUBAL3 GPR85 MFN2 POT1 MATCAP2 PILRB HSPA12A TBC1D19 CCZ1 STRADA TMEM161B LEFTY1 ZBTB39 CRYGS ZNF154 CBR4

Gene set: hsa-miR-4291
Link: http://www.targetscan.org/cgi-bin/targetscan/vert_70/targetscan.cgi?mirg=hsa-miR-4291
